# spinal muscular atrophy, Jokela type

Organism: Xenopus tropicalis
Source: Alliance of Genome Resources disease annotations
Evidence codes: IEA electronic annotation

A spinal muscular atrophy that is characterized by adult-onset of muscle cramps and fasciculations affecting the proximal and distal muscles of the upper and lower limbs and that has material basis in heterozygous mutation in the CHCHD10 gene on chromosome 22q11.

Associated genes (2):
- chchd10 (coiled-coil-helix-coiled-coil-helix domain containing 10): implicated via orthology, IEA based on CHCHD10 (Hsa), Chchd2 (Dme), MIX17 (Sce)
- chchd2 (coiled-coil-helix-coiled-coil-helix domain-containing 2): implicated via orthology, IEA based on Chchd2 (Dme), MIX17 (Sce)

Identifier: DOID:0081356
Synonyms: SMAJ
Parent terms: is a autosomal dominant disease; is a spinal muscular atrophy
